Ptf1a
Mus musculus, miEAA, TransmiR Transcription factors precursor

microRNAs (161):
mmu-let-7b, mmu-let-7c-2, mmu-mir-101c, mmu-mir-106b, mmu-mir-1190, mmu-mir-1191a, mmu-mir-1191b, mmu-mir-1192, mmu-mir-12182, mmu-mir-12186, mmu-mir-12194, mmu-mir-12201, mmu-mir-12203, mmu-mir-1224, mmu-mir-124-1, mmu-mir-124-2, mmu-mir-1271, mmu-mir-128-1, mmu-mir-135a-2, mmu-mir-138-2, mmu-mir-139, mmu-mir-140, mmu-mir-148a, mmu-mir-153, mmu-mir-15b,
mmu-mir-16-2, mmu-mir-17, mmu-mir-1843a, mmu-mir-185, mmu-mir-18a, mmu-mir-1901, mmu-mir-1903, mmu-mir-1904, mmu-mir-1938, mmu-mir-1945, mmu-mir-1951, mmu-mir-1958, mmu-mir-1969, mmu-mir-19a, mmu-mir-19b-1, mmu-mir-1b, mmu-mir-200a, mmu-mir-200b, mmu-mir-203, mmu-mir-20a, mmu-mir-210, mmu-mir-2139, mmu-mir-21a, mmu-mir-25, mmu-mir-26a-1,
mmu-mir-26b, mmu-mir-28a, mmu-mir-300, mmu-mir-3064, mmu-mir-3077, mmu-mir-3078, mmu-mir-3084-1, mmu-mir-3101, mmu-mir-3103, mmu-mir-3108, mmu-mir-328, mmu-mir-33, mmu-mir-331, mmu-mir-3569, mmu-mir-370, mmu-mir-375, mmu-mir-376a, mmu-mir-376b, mmu-mir-376c, mmu-mir-383, mmu-mir-3965, mmu-mir-3971, mmu-mir-429, mmu-mir-466q, mmu-mir-504,
mmu-mir-5104, mmu-mir-511, mmu-mir-5124a, mmu-mir-5624, mmu-mir-5625, mmu-mir-582, mmu-mir-6236, mmu-mir-6345, mmu-mir-6374, mmu-mir-6394, mmu-mir-6402, mmu-mir-6418, mmu-mir-654, mmu-mir-667, mmu-mir-681, mmu-mir-6902, mmu-mir-6910, mmu-mir-6911, mmu-mir-6919, mmu-mir-6926, mmu-mir-6931, mmu-mir-6939, mmu-mir-695, mmu-mir-6951, mmu-mir-6954,
mmu-mir-6959, mmu-mir-6962, mmu-mir-6969, mmu-mir-697, mmu-mir-6975, mmu-mir-6976, mmu-mir-698, mmu-mir-6980, mmu-mir-6984, mmu-mir-6993, mmu-mir-6994, mmu-mir-6995, mmu-mir-6996, mmu-mir-6999, mmu-mir-700, mmu-mir-7001, mmu-mir-7004, mmu-mir-7009, mmu-mir-7019, mmu-mir-7024, mmu-mir-7031, mmu-mir-7032, mmu-mir-7035, mmu-mir-7041, mmu-mir-7043,
mmu-mir-7044, mmu-mir-7045, mmu-mir-705, mmu-mir-7052, mmu-mir-7064, mmu-mir-7071, mmu-mir-7076, mmu-mir-7085, mmu-mir-709, mmu-mir-7119, mmu-mir-713, mmu-mir-7212, mmu-mir-7213, mmu-mir-7226, mmu-mir-7231, mmu-mir-7235, mmu-mir-7237, mmu-mir-7240, mmu-mir-7646, mmu-mir-7657, mmu-mir-7661, mmu-mir-7662, mmu-mir-7670, mmu-mir-7671, mmu-mir-7675,
mmu-mir-7679, mmu-mir-7682, mmu-mir-7687, mmu-mir-7688, mmu-mir-7a-1, mmu-mir-802, mmu-mir-8095, mmu-mir-8100, mmu-mir-8107, mmu-mir-92a-1, mmu-mir-93
